# 3-phosphoshikimate 1-carboxyvinyltransferase activity

Organism: Candidozyma auris
Source: Gene Ontology annotations
Aspect: molecular function
Evidence codes: IEA electronic annotation

Catalysis of the reaction: 3-phosphoshikimate + phosphoenolpyruvate = 5-O-(1-carboxyvinyl)-3-phosphoshikimate + phosphate.

Genes annotated directly (1):
- CJI97_002234: enables, IEA

Identifier: GO:0003866
Parent terms: is a transferase activity, transferring alkyl or aryl (other than methyl) groups
